Organism: Homo sapiens
Source: Harmonizome dataset NURSA Protein Complexes
Set type: protein complex
Association: protein-protein complex associations by identification of protein in complex recovered using IP-MS
Measurement: protein complex by immuno-precipitation followed by mass spectrometry

Genes (225):
ACTG1, ACTG2, AGL, AHCYL2, AHNAK, AHNAK2, AHSA1, AIP, ANLN, ANXA1, ANXA2, API5, ARFGAP2, ARFGAP3, ARFIP1, ARHGAP1, ARHGEF1, ARHGEF2, ATN1, BCORL1, BCR, BICD1, C4B, CAND1, CCDC22,
CCT2, CCT4, CCT5, CCT6A, CCT7, CCT8, CDH20, CEP97, CFAP298, CHD5, CKAP5, CLASP2, CNN2, CNOT1, CNOT11, CNOT3, CNOT7, CNOT9, CSE1L, CTNND1, CUL4A, DCD, DDIT4, DDX39A, DDX3Y,
DIAPH3, DLAT, DLST, DMAP1, DNM1L, DNM2, DNTTIP1, DSP, DYNC1H1, E2F8, EEF1A1, EEF1A2, EEF1G, EIF3A, EIF3E, EIF3F, EIF3G, EIF3H, EIF3I, EIF3L, EIF4A1, EIF4A2, EIF4A3, EIF4G1, ELOB,
EPRS1, EVI5, EVI5L, FAM114A1, FLYWCH2, GAPVD1, GATAD2B, GCFC2, GLRX3, GRB10, GSTCD, GTF2I, GTF2IRD2B, HCFC1, HDLBP, HELLS, HNRNPH1, HNRNPK, HNRNPLL, HNRNPU, HS3ST1, HSP90AA1, HSP90AB1, HSPA1B, HSPA1L,
HSPA2, HSPA5, HSPA6, HSPA8, HSPB1, HSPD1, HUWE1, IPO5, IQGAP1, IRF2BP1, IRF2BP2, KHDRBS1, KIF11, KIF23, KIF2C, KIF5C, KIFC1, LMNA, LOC100130283, LRRC1, LRRC40, MAD1L1, MAGED2, MAP2K2, MAP2K3,
MAP2K7, MAP7D3, MARS1, MATR3, MLH1, MMS19, MRE11, MRPL39, MSH6, MTA2, NAGA, NCAPG, NDRG1, NDUFV1, NELFB, NELFCD, NIBAN2, NUDC, OAS1, PABPC4, PARP1, PATL1, PCBP1, PCBP2, PCBP3,
PDCD10, PDCD6IP, PDXDC1, PFKP, PHGDH, PLIN3, PLOD1, PLOD2, PLOD3, PRDX1, PRDX6, PSMC6, PSMD2, PTBP1, PUF60, PYM1, QKI, QRICH2, RACGAP1, RANGAP1, RAVER1, RBM17, RFC2, RFC3, RFC4,
RIC8B, RIF1, RIN1, RPA2, RUVBL1, RXRB, SAR1A, SCAF8, SCYL2, SEC16A, SEPTIN2, SEPTIN7, SEPTIN8, SEPTIN9, SFPQ, SHCBP1, SMARCB1, SMARCE1, SMC1A, SMC4, SPR, ST3GAL5, TANC1, TJP1, TMIGD2,
TNPO1, TRIM28, TRIP13, TSPYL4, TTK, TUBA1C, TUBA3E, TUBA4A, TUBAL3, TUBB, TUBB2A, TUBB4B, TUBB6, TUBB7P, U2SURP, UBA52, UBE2K, VIM, WDR5, WRNIP1, XAB2, XPO1, XRCC6, YRDC, YWHAB

Gene set: BL3342 (EVI5)
